G3BP1 (Homo sapiens): relations recorded in curated interaction databases (part 2 of 2)

G3BP1 interacts with NME2 (IntAct) [PMID 17353931]; NOL6 (IntAct/BioGRID) [PMID 19615732]; NOLC1 (IntAct/BioGRID) [PMID 22939629, 34901782]; NOP2 (IntAct) [PMID 34901782]; NOP58 (BioGRID) [PMID 26777405]; NOSIP (BioGRID) [PMID 26777405]; NPM1 (IntAct/BioGRID) [PMID 26496610, 35271311]; NSUN2 (BioGRID) [PMID 26777405]; NTMT1 (BioGRID) [PMID 26777405]; NTRK1 (BioGRID) [PMID 25921289]; NUDC (BioGRID) [PMID 26777405]; NUDCD2 (BioGRID) [PMID 32665550]; NUFIP2 (IntAct/BioGRID) [PMID 19615732, 24981860, 26184334, 26777405, 28514442, 29395067 and 3 more]; NUP133 (IntAct) [PMID 34901782]; NUP155 (IntAct) [PMID 34901782]; NUP160 (IntAct) [PMID 34901782]; NUP188 (IntAct/BioGRID) [PMID 19615732]; NUP205 (IntAct/BioGRID) [PMID 26777405, 34901782]; NUP210 (IntAct) [PMID 34901782]; NUP214 (IntAct/BioGRID) [PMID 19615732, 34901782]; NUP54 (IntAct) [PMID 34901782]; NUP62 (IntAct/BioGRID) [PMID 19615732, 34901782]; NUP88 (IntAct/BioGRID) [PMID 24981860]; NUP93 (IntAct) [PMID 34901782]; NUP98 (BioGRID) [PMID 26777405].
G3BP1 interacts with NXF1 (IntAct) [PMID 34901782]; OAT (IntAct) [PMID 34901782]; OBSL1 (BioGRID) [PMID 31343991]; OGT (BioGRID) [PMID 32994395]; OTUD4 (BioGRID) [PMID 29395067, 31138677]; PA2G4 (BioGRID) [PMID 22863883]; PABPC1 (IntAct/BioGRID) [PMID 23230274, 23279204, 26184334, 26344197, 29395067, 34901782 and 1 more]; PABPC3 (IntAct) [PMID 26184334]; PABPC4 (IntAct/BioGRID) [PMID 26344197, 26777405, 29395067, 34901782, 35271311]; PAK4 (IntAct/BioGRID) [PMID 26777405, 34901782]; PALLD (BioGRID) [PMID 26777405]; PATL1 (IntAct) [PMID 26184334]; PAWR (BioGRID) [PMID 26777405]; PAXIP1 (BioGRID) [PMID 22990118]; PCNA (BioGRID) [PMID 26777405]; PDCD11 (IntAct) [PMID 34901782]; PDCD6IP (BioGRID) [PMID 26777405]; PDHA1 (IntAct/BioGRID) [PMID 29128334]; PDLIM1 (BioGRID) [PMID 26777405]; PDLIM4 (BioGRID) [PMID 26777405]; PDLIM5 (BioGRID) [PMID 26777405]; PDPK1 (IntAct/BioGRID) [PMID 20562859]; PDS5B (BioGRID) [PMID 26777405]; PDZD9 (IntAct/BioGRID) [PMID 24981860]; PELO (BioGRID) [PMID 26777405].
G3BP1 interacts with PELP1 (IntAct) [PMID 34901782]; PES1 (IntAct/BioGRID) [PMID 25825154, 34901782]; PFDN4 (BioGRID) [PMID 26777405]; PFN2 (BioGRID) [PMID 26777405]; PGAM5 (BioGRID) [PMID 26777405]; PHACTR3 (IntAct/BioGRID) [PMID 28330616]; PHB1 (BioGRID) [PMID 27025967]; PHF5A (BioGRID) [PMID 35831314]; PHGDH (IntAct) [PMID 28877994]; PHLDB2 (BioGRID) [PMID 26777405]; PIH1D1 (BioGRID) [PMID 28515276]; PIN1 (BioGRID) [PMID 16055720]; PKP2 (BioGRID) [PMID 26777405]; PLEKHA4 (BioGRID) [PMID 31091453]; PLEKHA7 (IntAct) [PMID 28877994]; POF1B (BioGRID) [PMID 24981860]; POLDIP2 (IntAct) [PMID 34901782]; POLR2B (BioGRID) [PMID 26777405]; POP1 (BioGRID) [PMID 26344197]; PPIA (BioGRID) [PMID 28394340]; PPM1D (IntAct/BioGRID) [PMID 28330616]; PPME1 (BioGRID) [PMID 26777405]; PPP1R10 (BioGRID) [PMID 26777405]; PPP1R18 (BioGRID) [PMID 26777405]; PPP2R1A (BioGRID) [PMID 26777405].
G3BP1 interacts with PPP4R3A (BioGRID) [PMID 35831314]; PRC1 (BioGRID) [PMID 31586073]; PRDX1 (BioGRID) [PMID 26777405]; PRDX6 (BioGRID) [PMID 26777405]; PRKAA1 (IntAct/BioGRID) [PMID 20562859]; PRKAA2 (BioGRID) [PMID 25840010]; PRKCSH (BioGRID) [PMID 35831314]; PRKD1 (IntAct/BioGRID) [PMID 31980649]; PRKD2 (BioGRID) [PMID 30652415]; PRKN (BioGRID) [PMID 35256949, 35987950]; PRKRA (BioGRID) [PMID 26777405]; PRMT1 (BioGRID) [PMID 26777405, 29395067, 34728620]; PRMT5 (BioGRID) [PMID 26777405]; PRPF40A (IntAct) [PMID 34901782]; PRPF8 (IntAct) [PMID 34901782]; PRRC2A (BioGRID) [PMID 26777405, 29395067]; PRRC2B (IntAct/BioGRID) [PMID 29395067, 34799561]; PRRC2C (BioGRID) [PMID 26777405, 29395067]; PSMC2 (IntAct) [PMID 34901782]; PSMD2 (BioGRID) [PMID 26777405]; PTBP1 (BioGRID) [PMID 22863883]; PTBP2 (IntAct) [PMID 34901782]; PTBP3 (BioGRID) [PMID 26777405]; PTGES3 (BioGRID) [PMID 26777405]; PTPN2 (BioGRID) [PMID 27432908].
G3BP1 interacts with PUF60 (IntAct/BioGRID) [PMID 17353931]; PUM1 (BioGRID) [PMID 26777405, 29395067]; PUM2 (BioGRID) [PMID 26777405]; PURA (BioGRID) [PMID 26777405]; PURB (BioGRID) [PMID 26777405]; PXN (BIND) [PMID 15163412]; PYCR1 (BioGRID) [PMID 26777405]; PYCR2 (IntAct) [PMID 34901782]; R3HDM1 (BioGRID) [PMID 29395067]; RAB18 (IntAct) [PMID 34901782]; RAB1A (BioGRID) [PMID 26777405]; RACGAP1 (BioGRID) [PMID 26777405]; RACK1 (BioGRID) [PMID 35271311]; RAD21 (BioGRID) [PMID 22145905, 26777405]; RAF1 (BioGRID) [PMID 36244648]; RANBP1 (BioGRID) [PMID 26777405]; RANBP2 (IntAct) [PMID 34901782]; RARA (BioGRID) [PMID 26496610, 35271311]; RARS1 (IntAct) [PMID 34901782]; RASA1 (BioGRID/HPRD) [PMID 9632780]; RASSF10 (IntAct/BioGRID) [PMID 24366813]; RASSF9 (IntAct/BioGRID) [PMID 24366813]; RBBP4 (BioGRID) [PMID 26777405]; RBFOX1 (BioGRID) [PMID 26777405]; RBM12B (BioGRID) [PMID 26777405].
G3BP1 interacts with RBM22 (IntAct/BioGRID) [PMID 26496610]; RBM26 (BioGRID) [PMID 26777405]; RBM45 (IntAct/BioGRID) [PMID 26979993]; RBMS1 (BioGRID) [PMID 26777405, 29395067]; RBMS2 (BioGRID) [PMID 26777405]; RBMX (IntAct) [PMID 34901782]; RC3H1 (BioGRID) [PMID 29395067]; RC3H2 (BioGRID) [PMID 29395067]; RCC1 (BioGRID) [PMID 26777405]; RCC2 (BioGRID) [PMID 26777405]; RECQL4 (BioGRID) [PMID 29229926]; RFC3 (BioGRID) [PMID 26777405]; RFC4 (BioGRID) [PMID 26777405]; RGPD3 (BioGRID) [PMID 26777405]; RIGI (BioGRID) [PMID 31827077, 32513696]; RIOK1 (BioGRID) [PMID 21081503]; RIOK2 (IntAct/BioGRID) [PMID 23455922]; RNF113A (BioGRID) [PMID 35819319]; RNF125 (BioGRID) [PMID 31827077]; RNF2 (BioGRID) [PMID 24457600]; RNF214 (BioGRID) [PMID 26777405]; RNF43 (BioGRID) [PMID 34702444]; RNF8 (BioGRID) [PMID 35831895]; RNH1 (BioGRID) [PMID 26777405]; RPAP2 (IntAct/BioGRID) [PMID 19615732].
G3BP1 interacts with RPL10 (IntAct/BioGRID) [PMID 26496610, 35271311]; RPL10A (IntAct) [PMID 34901782]; RPL11 (BioGRID) [PMID 35271311]; RPL12 (BioGRID) [PMID 35271311]; RPL13 (BioGRID) [PMID 35271311]; RPL14 (BioGRID) [PMID 22863883]; RPL15 (BioGRID) [PMID 35271311]; RPL17 (IntAct/BioGRID) [PMID 34901782, 35271311]; RPL18 (BioGRID) [PMID 35271311]; RPL21 (BioGRID) [PMID 35271311]; RPL22 (BioGRID) [PMID 35271311]; RPL23 (BioGRID) [PMID 35271311]; RPL26L1 (BioGRID) [PMID 35271311]; RPL27 (IntAct/BioGRID) [PMID 34901782, 35271311]; RPL27A (BioGRID) [PMID 35271311]; RPL29 (IntAct/BioGRID) [PMID 26184334, 35271311]; RPL3 (BioGRID) [PMID 35271311]; RPL30 (BioGRID) [PMID 35271311]; RPL31 (IntAct/BioGRID) [PMID 34901782, 35271311]; RPL32 (BioGRID) [PMID 35271311]; RPL34 (BioGRID) [PMID 35271311]; RPL35 (BioGRID) [PMID 22863883, 35271311]; RPL4 (BioGRID) [PMID 35271311]; RPL5 (BioGRID) [PMID 35271311]; RPL6 (IntAct/BioGRID) [PMID 34901782, 35271311].
G3BP1 interacts with RPL7A (BioGRID) [PMID 35271311]; RPL8 (BioGRID) [PMID 35271311]; RPLP0 (IntAct/BioGRID) [PMID 26184334, 34901782, 35271311]; RPLP1 (BioGRID) [PMID 35271311]; RPLP2 (BioGRID) [PMID 35271311]; RPN1 (IntAct) [PMID 28877994, 34901782]; RPRD1A (IntAct) [PMID 34901782]; RPRD1B (IntAct) [PMID 28877994]; RPS10 (BioGRID) [PMID 35271311]; RPS11 (IntAct/BioGRID) [PMID 34901782, 35271311]; RPS12 (BioGRID) [PMID 35271311]; RPS13 (BioGRID) [PMID 35271311]; RPS15 (IntAct/BioGRID) [PMID 34901782, 35271311]; RPS15A (IntAct/BioGRID) [PMID 34901782, 35271311]; RPS17 (IntAct/BioGRID) [PMID 34901782, 35271311]; RPS18 (IntAct/BioGRID) [PMID 34901782, 35271311]; RPS19 (BioGRID) [PMID 35271311]; RPS2 (BioGRID) [PMID 35271311]; RPS20 (BioGRID) [PMID 34079125, 35271311]; RPS21 (BioGRID) [PMID 35271311]; RPS23 (BioGRID) [PMID 27022092, 35271311]; RPS24 (IntAct/BioGRID) [PMID 34901782, 35271311]; RPS25 (BioGRID) [PMID 35271311]; RPS26 (BioGRID) [PMID 35271311]; RPS27L (BioGRID) [PMID 22863883, 35271311].
G3BP1 interacts with RPS28 (BioGRID) [PMID 35271311]; RPS3 (BioGRID) [PMID 35271311]; RPS3A (BioGRID) [PMID 35271311]; RPS4X (BioGRID) [PMID 35271311]; RPS5 (IntAct/BioGRID) [PMID 34901782, 35271311]; RPS6 (BioGRID) [PMID 27022092]; RPS6KB2 (BioGRID) [PMID 25324306, 30320934]; RPS7 (BioGRID) [PMID 35271311]; RPS8 (IntAct/BioGRID) [PMID 34901782, 35271311]; RPS9 (IntAct/BioGRID) [PMID 34901782, 35271311]; RPSA (IntAct/BioGRID) [PMID 28877994, 35271311]; RPTOR (IntAct) [PMID 23953116]; RRBP1 (IntAct) [PMID 28877994]; RRM1 (IntAct) [PMID 34901782]; RRP1B (IntAct) [PMID 34901782]; RSL1D1 (BioGRID) [PMID 26777405]; RSPRY1 (IntAct) [PMID 28877994]; RTCB (BioGRID) [PMID 26777405]; RTRAF (BioGRID) [PMID 26777405]; RYBP (IntAct) [PMID 34316702]; S100A7A (BioGRID) [PMID 26777405]; S100A9 (BioGRID) [PMID 26777405]; SAFB (IntAct) [PMID 28877994, 34901782]; SAFB2 (BioGRID) [PMID 26777405]; SAP130 (BioGRID) [PMID 35831314].
G3BP1 interacts with SCAMP3 (IntAct) [PMID 34901782]; SDC4 (IntAct) [PMID 28877994]; SEC13 (IntAct) [PMID 28877994]; SEC23A (IntAct) [PMID 28877994]; SEC23B (IntAct) [PMID 28877994]; SEC24C (IntAct/BioGRID) [PMID 26777405, 28877994]; SEC63 (IntAct) [PMID 34901782]; SEH1L (IntAct) [PMID 28877994]; SEMA7A (IntAct) [PMID 28877994]; SEPHS1 (IntAct) [PMID 28877994]; SEPTIN2 (IntAct) [PMID 28877994]; SEPTIN7 (IntAct) [PMID 28877994]; SERBP1 (BioGRID) [PMID 34079125, 35271311]; SERPINH1 (IntAct) [PMID 28877994]; SET (IntAct) [PMID 28877994]; SETD1A (IntAct) [PMID 28877994]; SF1 (IntAct) [PMID 28877994]; SFN (BioGRID) [PMID 17361185, 26777405]; SFPQ (IntAct) [PMID 26184334, 28877994]; SFXN1 (IntAct) [PMID 34901782]; SGF29 (IntAct) [PMID 28877994]; SGTA (IntAct) [PMID 28877994]; SH3GL1 (IntAct) [PMID 28877994]; SH3KBP1 (IntAct) [PMID 28877994]; SH3RF2 (BioGRID) [PMID 24130170].
G3BP1 interacts with SHKBP1 (IntAct) [PMID 28877994]; SHMT2 (BioGRID) [PMID 22658674]; SIPA1L1 (BioGRID) [PMID 26777405]; SIPA1L3 (IntAct) [PMID 28877994]; SIRT6 (BioGRID) [PMID 24169447, 33961781, 34244565]; SIRT7 (BioGRID) [PMID 22586326]; SLBP (IntAct) [PMID 28877994]; SLC16A1 (IntAct) [PMID 34901782]; SLC16A11 (IntAct) [PMID 28666119]; SLC25A1 (IntAct) [PMID 34901782]; SLC25A11 (IntAct) [PMID 34901782]; SLC25A13 (IntAct) [PMID 34901782]; SLC25A3 (IntAct) [PMID 34901782]; SLC25A6 (IntAct) [PMID 34901782]; SLFN11 (IntAct) [PMID 34901782]; SMAP2 (BioGRID) [PMID 29395067]; SMARCA1 (BioGRID) [PMID 26777405]; SMARCA5 (IntAct) [PMID 34901782]; SMC4 (BioGRID) [PMID 26777405]; SMG7 (BioGRID) [PMID 29395067]; SMN1 (IntAct) [PMID 28877994]; SMN2 (IntAct) [PMID 28877994]; SMPX (BioGRID) [PMID 24981860]; SMTN (IntAct) [PMID 28877994]; SMU1 (BioGRID) [PMID 26777405].
G3BP1 interacts with SNCA (BioGRID) [PMID 36634849]; SND1 (IntAct/BioGRID) [PMID 20643132, 29395067]; SNRNP200 (IntAct) [PMID 34901782]; SNRNP70 (IntAct/BioGRID) [PMID 28877994, 29802200]; SNRPD1 (BioGRID) [PMID 35831314]; SNRPD3 (IntAct) [PMID 26184334]; SNRPF (BioGRID) [PMID 26777405]; SNTB2 (BioGRID) [PMID 26777405]; SNW1 (IntAct) [PMID 28877994]; SNX6 (IntAct) [PMID 34901782]; SNX9 (IntAct) [PMID 28877994]; SORBS1 (IntAct/BioGRID) [PMID 26777405, 28877994]; SORBS2 (IntAct) [PMID 28877994]; SOX2 (BioGRID) [PMID 21280222]; SOX5 (IntAct/BioGRID) [PMID 35140242]; SOX6 (IntAct/BioGRID) [PMID 35140242]; SPAG5 (IntAct) [PMID 23953116]; SPATS2L (BioGRID) [PMID 26777405]; SPECC1L (BioGRID) [PMID 26777405]; SPINT1 (IntAct) [PMID 28877994]; SPOP (BioGRID) [PMID 31771591, 32905556, 34795264]; SPTAN1 (IntAct) [PMID 28877994]; SPTBN1 (IntAct) [PMID 28877994]; SQSTM1 (IntAct/BioGRID) [PMID 28877994, 31501480, 33545068, 36692217]; SRC (IntAct) [PMID 28877994].
G3BP1 interacts with SRI (BioGRID) [PMID 26777405]; SRP54 (BioGRID) [PMID 35271311]; SRPRA (IntAct) [PMID 34901782]; SRPRB (IntAct) [PMID 34901782]; SRRM2 (IntAct) [PMID 28877994]; SRRT (IntAct/BioGRID) [PMID 26777405, 28877994, 35831314]; SRSF3 (BioGRID) [PMID 26777405]; SRSF4 (BioGRID) [PMID 26777405]; SRSF9 (IntAct) [PMID 34901782]; SSB (BioGRID) [PMID 35831314]; SSR1 (IntAct) [PMID 28877994]; STAG2 (IntAct/BioGRID) [PMID 34901782, 35831314]; STAT1 (BioGRID) [PMID 26777405]; STAU1 (IntAct/BioGRID) [PMID 26777405, 30948266, 34901782, 36232890]; STAU2 (BioGRID) [PMID 26777405]; STIP1 (BioGRID) [PMID 26777405, 33239621]; STOML2 (IntAct) [PMID 28877994]; STON2 (IntAct) [PMID 28877994]; STRAP (BioGRID) [PMID 26777405]; STX3 (IntAct/BioGRID) [PMID 26496610]; SUGP2 (BioGRID) [PMID 26777405]; SUN1 (BioGRID) [PMID 26777405]; SYCP3 (BioGRID) [PMID 26777405]; SYNCRIP (BioGRID) [PMID 26777405]; SYNE1 (IntAct) [PMID 34901782].
G3BP1 interacts with TARDBP (BioGRID) [PMID 20020773, 26777405, 35007165]; TCEA1 (BioGRID) [PMID 26777405]; TCP1 (BioGRID) [PMID 26777405]; TDRD3 (BioGRID) [PMID 29395067]; TENT5C (BioGRID) [PMID 32963011]; TFRC (IntAct) [PMID 34901782]; TIA1 (BioGRID) [PMID 26777405]; TIAL1 (BioGRID) [PMID 26777405]; TIPARP (BioGRID) [PMID 35439318]; TJP2 (BioGRID) [PMID 35831314]; TLX2 (IntAct/BioGRID) [PMID 35140242]; TMA16 (IntAct/BioGRID) [PMID 19615732]; TMEM232 (IntAct/BioGRID) [PMID 24981860]; TMOD3 (BioGRID) [PMID 26777405]; TMX1 (IntAct) [PMID 34901782]; TNFAIP3 (IntAct/BioGRID) [PMID 30561431]; TNK1 (IntAct/BioGRID) [PMID 32707033]; TNKS1BP1 (BioGRID) [PMID 26777405]; TNPO1 (BioGRID) [PMID 26777405]; TNPO2 (BioGRID) [PMID 26777405]; TNRC6B (BioGRID) [PMID 26777405, 29395067]; TOLLIP (BioGRID) [PMID 36692217]; TOMM34 (BioGRID) [PMID 26777405]; TOP2A (IntAct) [PMID 34901782]; TOP3B (BioGRID) [PMID 29395067, 34709727].
G3BP1 interacts with TP53 (BioGRID) [PMID 17297477]; TPM1 (BioGRID) [PMID 26777405]; TPM2 (BioGRID) [PMID 26777405]; TPM4 (BioGRID) [PMID 22939629]; TPT1 (IntAct) [PMID 27607350]; TPX2 (IntAct) [PMID 34901782]; TRA2B (IntAct) [PMID 34901782]; TRADD (IntAct/BioGRID) [PMID 30561431]; TRAF6 (IntAct) [PMID 17353931]; TRIM21 (BioGRID) [PMID 26777405, 36692217]; TRIM25 (IntAct/BioGRID) [PMID 26777405, 29117863, 29395067, 34799561]; TRIM56 (BioGRID) [PMID 26777405]; TRIM67 (BioGRID) [PMID 36215168]; TRIP13 (IntAct) [PMID 34901782]; TRIP6 (BioGRID) [PMID 26777405]; TRMT10C (IntAct) [PMID 34901782]; TUBA1C (BioGRID) [PMID 26777405]; TUBA3C (BioGRID) [PMID 26777405]; TUBA4A (BioGRID) [PMID 26777405]; TUBB3 (BioGRID) [PMID 26777405]; TUBB6 (IntAct) [PMID 34901782]; TUBB8 (BioGRID) [PMID 26777405]; TUFM (BioGRID) [PMID 26777405]; TXN (BioGRID) [PMID 26777405]; U2AF1 (BioGRID) [PMID 26777405].
G3BP1 interacts with UBA1 (BioGRID) [PMID 26777405]; UBAP2 (BioGRID) [PMID 26777405, 29395067]; UBAP2L (IntAct/BioGRID) [PMID 26777405, 29395067, 31114027, 34799561]; UBC (BioGRID) [PMID 16196087]; UBE2M (BioGRID) [PMID 28581483]; UBQLN2 (BioGRID) [PMID 30442662]; UFL1 (BioGRID) [PMID 32807901]; UIMC1 (IntAct/BioGRID) [PMID 19615732]; ULK1 (IntAct/BioGRID) [PMID 20562859]; UNK (BioGRID) [PMID 29395067]; UPF1 (BioGRID) [PMID 26777405, 29395067]; UQCRFS1 (IntAct) [PMID 34901782]; USP10 (IntAct/BioGRID/HPRD) [PMID 11439350, 19615732, 21455491, 23230274, 23279204, 24981860 and 19 more]; USP13 (BioGRID) [PMID 29567855, 36183834]; USP14 (BioGRID) [PMID 30425250]; USP19 (BioGRID) [PMID 35271311]; USP5 (BioGRID) [PMID 26777405, 29567855]; UTP18 (IntAct/BioGRID) [PMID 19615732]; VAPB (IntAct) [PMID 34901782]; VASP (BioGRID) [PMID 26777405]; VCAM1 (IntAct/BioGRID) [PMID 19738201, 22623428]; VCL (BIND) [PMID 15163412]; VCP (BioGRID) [PMID 26777405, 34739333, 35562734]; VDAC2 (IntAct) [PMID 34901782]; VDAC3 (IntAct) [PMID 34901782].
G3BP1 interacts with VIRMA (BioGRID) [PMID 29507755]; WDR3 (IntAct) [PMID 34901782]; WDR36 (IntAct/BioGRID) [PMID 19615732]; WDR5 (BioGRID) [PMID 33022573]; WDR77 (BioGRID) [PMID 28977470]; WWP2 (BioGRID) [PMID 25071155, 31048545]; XPO1 (IntAct) [PMID 34901782]; YARS1 (BioGRID) [PMID 26777405]; YBX1 (IntAct/BioGRID) [PMID 22863883, 23986595, 26184334, 26343856]; YBX3 (BioGRID) [PMID 26777405]; YES1 (BioGRID) [PMID 26777405]; YTHDF1 (IntAct/BioGRID) [PMID 19615732, 26777405, 29395067]; YTHDF2 (BioGRID) [PMID 26777405, 29395067]; YTHDF3 (BioGRID) [PMID 26777405, 29395067]; YWHAB (BioGRID) [PMID 26777405, 35831314]; YWHAE (BioGRID) [PMID 23472066, 35831314]; YWHAH (BioGRID) [PMID 26777405]; YWHAQ (BioGRID) [PMID 26777405]; ZBTB10 (BioGRID) [PMID 30629181]; ZBTB18 (IntAct) [PMID 35800763]; ZC3H14 (BioGRID) [PMID 26777405]; ZC3H18 (BioGRID) [PMID 29298432]; ZC3H7A (BioGRID) [PMID 26777405, 29395067, 30995489]; ZC3H7B (BioGRID) [PMID 26777405]; ZC3HAV1 (BioGRID) [PMID 26777405, 29395067].
G3BP1 interacts with ZEB1 (BioGRID) [PMID 34462429]; ZFP36L2 (BioGRID) [PMID 29449217]; ZMYND11 (IntAct/BioGRID) [PMID 24981860]; ZNF638 (BioGRID) [PMID 26777405]; ZRANB1 (BioGRID) [PMID 35944360]; ZRANB2 (BioGRID) [PMID 35831314].
G3BP1 is in a complex with ACTB (CORUM) [PMID 17620012]; BANF1 (CORUM) [PMID 17620012]; BCCIP (CORUM) [PMID 17620012]; CDC37 (CORUM) [PMID 17620012]; EMD (CORUM) [PMID 17620012]; HNRNPK (CORUM) [PMID 17620012]; LMNB1 (CORUM) [PMID 17620012]; LSM2 (CORUM) [PMID 17620012]; LSM8 (CORUM) [PMID 17620012]; SAP130 (CORUM) [PMID 17620012]; SNRPD1 (CORUM) [PMID 17620012]; SSB (CORUM) [PMID 17620012]; YWHAB (CORUM) [PMID 17620012]; YWHAE (CORUM) [PMID 17620012]; ZRANB2 (CORUM) [PMID 17620012].